# dead whole organism

Organism: Xenopus laevis
Source: Xenbase phenotype annotations

Abnormal(ly) dead of whole organism (Temporary definition).

Genes whose perturbation gives this phenotype (2):
- sdc4.L (syndecan 4 L homeolog): morpholino injection PMID:27235146
- sdc4.S (syndecan 4 S homeolog): morpholino injection PMID:27235146

Identifier: XPO:0115505
